# Holoprosencephaly 13, X-linked

Organism: Rattus norvegicus
Source: Rat Genome Database disease ontology annotations
Evidence codes: ISO sequence orthology

A holoprosencephaly characterized by midline developmental defects that mainly affect the brain and craniofacial structure that has material basis in heterozygous mutation in the STAG2 gene on chromosome Xq25.

Genes annotated directly (1):
- Stag2 (STAG2 cohesin complex component): ISO from OMIM; ISO from ClinVar PMID:25741868

Identifier: DOID:0060954
Synonyms: Holoprosencephaly 13; HPE13
Parent terms: is a X-linked dominant disease; is a X-linked recessive disease; is a holoprosencephaly
